Organism: Mus musculus
Source: Mouse Genome Informatics, Mammalian Phenotype annotations of single-gene genotypes

Genes whose perturbation gives this phenotype (24):
- Itga2b (integrin alpha 2b): Itga2b<tm1Tlr>/Itga2b<tm1Tlr> PMID:10942384
- Acvrl1 (activin A receptor, type II-like 1): Acvrl1<tm1Enl>/Acvrl1<+> PMID:12588795
- Foxp3 (forkhead box P3): Foxp3<sf>/Y PMID:2320565
- Zfp385a (zinc finger protein 385A): Zfp385a<tm1Ber>/Zfp385a<tm1Ber> PMID:11927637
- Pglyrp2 (peptidoglycan recognition protein 2): Pglyrp2<tm1Rdz>/Pglyrp2<tm1Rdz> PMID:20709292
- Pglyrp4 (peptidoglycan recognition protein 4): Pglyrp4<tm1Rdz>/Pglyrp4<tm1Rdz> PMID:20709292
- Kitl (kit ligand): Kitl<Sl-m>/Kitl<Sl-m> PMID:5296838
- Fermt3 (fermitin family member 3): Fermt3<tm1Ref>/Fermt3<tm1Ref> PMID:18278053
- Pglyrp1 (peptidoglycan recognition protein 1): Pglyrp1<tm1Rdz>/Pglyrp1<tm1Rdz> PMID:20709292
- Muc2 (mucin 2): Muc2<tm1Avel>/Muc2<tm1Avel> PMID:11872843
- Il6st (interleukin 6 signal transducer): Il6st<tm1Ard>/Il6st<tm1Ard> PMID:11457894
- Apc (APC, WNT signaling pathway regulator): Apc<tm1.1Tno>/Apc<+> PMID:17989230
- Trp73 (transformation related protein 73): Trp73<tm1Fmc>/Trp73<tm1Fmc> PMID:10716451
- Gulo (gulonolactone (L-) oxidase): Gulo<tm1Mae>/Gulo<tm1Mae> PMID:10639167
- Nfatc1 (nuclear factor of activated T cells, cytoplasmic, calcineurin dependent 1): Nfatc1<tm1Glm>/Nfatc1<tm1Glm> PMID:9515964
- Il18 (interleukin 18): Il18<tm1Aki>/Il18<tm1Aki> PMID:16959946
- Fes (Fes proto-oncogene, tyrosine kinase): Fes<tm2Mcs>/Fes<+> PMID:11977979
- Pglyrp3 (peptidoglycan recognition protein 3): Pglyrp3<tm1Rdz>/Pglyrp3<tm1Rdz> PMID:20709292
- Itgb3 (integrin beta 3): Itgb3<tm1Hyn>/Itgb3<tm1Hyn> PMID:9916135; Itgb3<tm1Mgin>/Itgb3<tm1Mgin> PMID:17627302; Itgb3<tm2Mgin>/Itgb3<tm2Mgin> PMID:17627302
- Gt(ROSA)26Sor (gene trap ROSA 26, Philippe Soriano): Gt(ROSA)26Sor<tm1(RNAi:Bmpr2)Dliu>/Gt(ROSA)26Sor<tm1(RNAi:Bmpr2)Dliu> PMID:17496203
- Clic5 (chloride intracellular channel 5): Clic5<jbg>/Clic5<jbg> PMID:20357015
- Mgat2 (mannoside acetylglucosaminyltransferase 2): Mgat2<tm1.1Jxm>/Mgat2<tm1.1Jxm> PMID:11805078
- Ctnnb1 (catenin beta 1): Ctnnb1<tm1(Nfkbia)Rsu>/Ctnnb1<+> PMID:11585809
- Slc12a2 (solute carrier family 12, member 2): Slc12a2<em1Dlp>/Slc12a2<em1Dlp> PMID:31655271

Further genes annotated to more specific terms (19):
- Aqp3 (aquaporin 3)
- B3gnt6 (UDP-GlcNAc:betaGal beta-1,3-N-acetylglucosaminyltransferase 6)
- Cxcr4 (C-X-C motif chemokine receptor 4)
- Epcam (epithelial cell adhesion molecule)
- F2 (coagulation factor II)
- Ffar2 (free fatty acid receptor 2)
- Fga (fibrinogen alpha chain)
- Grhl3 (grainyhead like transcription factor 3)
- Il2 (interleukin 2)
- Itgav (integrin alpha V)
- Map3k8 (mitogen-activated protein kinase kinase kinase 8)
- Muc13 (mucin 13, epithelial transmembrane)
- Myd88 (myeloid differentiation primary response gene 88)
- Nlrp6 (NLR family, pyrin domain containing 6)
- Runx1t1 (RUNX1 translocation partner 1)
- Tlr2 (toll-like receptor 2)
- Tlr4 (toll-like receptor 4)
- Vipr1 (vasoactive intestinal peptide receptor 1)
- Zfp36l2 (zinc finger protein 36, C3H type-like 2)

Phenotype: gastrointestinal hemorrhage
bleeding in the stomach and/or the intestines
Identifier: MP:0000465
Synonyms: gastroenteric bleeding; gastroenteric haemorrhage; gastroenteric hemorrhage; gastrointestinal bleeding; gastrointestinal haemorrhage
Parent terms: is a internal hemorrhage; is a abnormal digestive system physiology
Child terms with annotated genes: stomach hemorrhage (1); intestinal hemorrhage (22)
